VISS syndrome
Homo sapiens, Rat Genome Database disease ontology annotations

This disease is a generalized connective tissue disorder characterized by early-onset thoracic aortic aneurysm and other connective tissue findings, such as aneurysm and tortuosity of other arteries, joint hypermobility, skin laxity, and hernias, as well as craniofacial dysmorphic features, structural cardiac defects, skeletal anomalies, and motor developmental delay.

Identifier: DOID:9004471
Synonyms: IPO8-RELATED AORTOPATHY; IPO8-RELATED CONDITION; VASCULAR ANEURYSM, IMMUNE DYSREGULATION, SKELETAL ANOMALIES, AND SKIN AND JOINT LAXITY; VISS
Parent terms: is a connective tissue disease; is a Developmental Disease
Evidence codes: IAGP association of genotype and phenotype

Genes annotated directly (1):
- IPO8 (importin 8): IAGP from ClinVar; IAGP from OMIM; IAGP from ClinVar PMID:16199547; 1 more
